GO term: tRNA-specific adenosine-34 deaminase activity
Species: Saccharomyces cerevisiae S288C
Database: Gene Ontology annotations
Description: Catalysis of the reaction: adenosine34 in tRNA + H2O + H+ = inosine34 in tRNA + NH4+.
Identifier: GO:0052717
Synonyms: tRNA(Ala)-A34 deaminase activity
Parent terms: is a tRNA-specific adenosine deaminase activity
Aspect: molecular function
Evidence codes: EXP inferred from experiment; IBA biological aspect of ancestor; IDA direct assay; IEA electronic annotation

Genes annotated directly (1):
- TAD2 (tRNA(adenine34) deaminase): enables, EXP PMID:10550050; EXP PMID:8893855; IEA; IBA

Complexes and other annotated entities (1):
- tRNA-specific adenosine-34 deaminase complex: enables, IDA PMID:10550050
